Organism: Mus musculus
Source: miEAA, miRTarBase mature

microRNAs (10):
mmu-miR-128-3p mmu-miR-706 mmu-miR-19b-3p mmu-miR-465b-3p mmu-miR-17-5p mmu-miR-693-5p mmu-miR-465c-3p mmu-miR-301b-3p mmu-miR-465a-3p mmu-miR-873a-5p

microRNA set: Dcbld2
